Transcription factor: ZBTB33 (zinc finger and BTB domain containing 33)
Species: Homo sapiens
Database: ChEA3 tissue library, lung
Content: genes co-expressed with the factor in samples of this tissue

Co-expressed genes (300):
FAM199X, CUL4B, ZZZ3, RBM27, NDC1, NKRF, PPP1CC, SPIN4, PTBP3, BCLAF1, UHMK1, RBM12, TOMM70, NAA50, TOPBP1, RLIM, PPP2R5E, NUP133, NUP50, SELENOI, AZIN1, U2SURP, CARNMT1, DYRK2, LTN1,
RPL5, DHX9, SERBP1, HS6ST2, ICE1, HOOK1, LMBRD2, FUBP1, LBR, G3BP1, XPO1, SPAST, SP3, ITCH, TWF1, TFAM, SLC38A1, SMARCAD1, ZBTB6, NUDT21, USP1, EPRS1, CNOT1, CSDE1, NCBP1,
EFR3A, MATR3, RANBP6, NRAS, GOLPH3, ERBIN, ELP1, ZNF510, ASB7, POT1, CMTR2, POLR2B, ETAA1, ZNF146, CCT6A, KDM1A, BZW1P2, PDIK1L, DHX40, ZBTB41, ALKBH8, VMA21, PKN2, NAA15, UBE2G1,
SET, NCKAP1, PDS5A, ZBTB39, BAG5, NUP205, NRIP1, TBK1, ZNF644, CAPRIN1, CEBPZ, ESRP1, SP1, SRP9, GALNT7, API5, ARFGEF1, RFC1, HS2ST1, XRCC5, PPP4R3B, SMC4, YWHAZ, RRN3, CPNE3,
STK26, VANGL1, HPS3, SCYL2, CHD8, ANKIB1, WDCP, YWHAQ, MTX3, EIF2S3, USP24, PAK2, EIF4B, TXLNG, RIF1, HEATR1, LRRC40, SYNCRIP, MIER3, PRELID3B, HTATSF1, TRAPPC11, DSG2, IARS2, UBE3A,
ZNF770, PGM2, STRN, SPIN1, FBXO28, TBL1XR1, DHX15, RANBP2, AHCTF1, NUP153, SASS6, NONO, MANEA, RIMOC1, AGPS, FOXJ3, RABEP1, AC021106.1, RBAK, FIGNL1, LIN9, DIP2B, TMEM123, INTS8, BZW1,
RB1CC1, SAMTOR, NEDD1, SUCO, LDAH, CAB39, TOP2B, AFTPH, TPD52, PRPF40A, TMPO, CCDC6, VCPIP1, INTS7, GTF3C3, OPA1, TTK, PRR14L, SOCS4, RRP1B, CYRIB, FANCM, METAP1, KLHL12, RP11-177C12.1,
SDAD1, HSP90AA1, MSH3, ABCD3, TARS1, URB2, SEC24B, ARFGEF2, SLC30A9, DEPDC1, KDM6A, MRPS35, THAP12, UFL1, EIF3E, ARL5A, XPO4, EIF2A, ZNF286A, PRKCI, UCHL5, VOPP1, ZMYM1, ZBTB11, ZNF92,
DCAF1, ARPP19, RPS4X, RALGPS2, TPR, ATF7IP, SMIM15, MMGT1, SF3B1, MSH2, MIB1, MIOS, RYK, LATS1, BAZ1B, WAPL, UBR5, CASK, OSTCP1, TOMM20, CDK6, IPO7, ELF4, DEK, SMC2,
RPS7, VPS35, DCAF12, LARP4, PTGES3, SAMD9, ATP6V1C1, MEX3C, MTIF2, HNRNPF, FAM217B, CEP350, RPL6, CENPE, ADAR, ZFR, KPNA4, ARHGAP29, PABPC1, INTS13, ZW10, C5orf22, UBA6, AP1AR, ATPAF1,
POLA1, OLA1, EXOC8, LMBR1, TADA1, UBE4A, RAB3GAP2, DLAT, SMG8, SLC9A6, TMED8, HLTF, ACSL3, SRPK1, NUS1, TRUB1, FAM20B, KLHL23, GEMIN5, CENPF, TMED10, MARS2, NAA30, NUP160, GALNT3,
DDX21, DNAJA2, PTPN11, HASPIN, TCF20, MAP2K4, POLR1B, CDK1, TMEM183A, ZFP91, EXOC2, AGGF1, RTL6, GFM2, KIF21A, CSTF2T, CLTC, PRPS2, TFRC, ASPM, STARD7, SUPT16H, RCC2, ZNF304, ELMOD2
